# Sudden Infant Death

Organism: Homo sapiens
Source: Harmonizome dataset CTD Gene-Disease Associations
Set type: disease
Association: gene-disease associations by manual literature curation
Measurement: association by literature curation

Genes (75):
- CHRNA7 (cholinergic receptor nicotinic alpha 7 subunit)
- SLC6A4 (solute carrier family 6 member 4)
- SCN5A (sodium voltage-gated channel alpha subunit 5)
- SCN1B (sodium voltage-gated channel beta subunit 1)
- CHRNB2 (cholinergic receptor nicotinic beta 2 subunit)
- TFRC (transferrin receptor)
- EDNRA (endothelin receptor type A)
- EDNRB (endothelin receptor type B)
- COL1A1 (collagen type I alpha 1 chain)
- EGR1 (early growth response 1)
- DDIT3 (DNA damage inducible transcript 3)
- GSR (glutathione-disulfide reductase)
- SOD1 (superoxide dismutase 1)
- IGFBP2 (insulin like growth factor binding protein 2)
- ICAM1 (intercellular adhesion molecule 1)
- ATF3 (activating transcription factor 3)
- NRN1 (neuritin 1)
- NFKBIA (NFKB inhibitor alpha)
- CALCRL (calcitonin receptor like receptor)
- CXCL1 (C-X-C motif chemokine ligand 1)
- CXCL2 (C-X-C motif chemokine ligand 2)
- HSPA5 (heat shock protein family A (Hsp70) member 5)
- VCAM1 (vascular cell adhesion molecule 1)
- LCN2 (lipocalin 2)
- CTSB (cathepsin B)
- AKT1 (AKT serine/threonine kinase 1)
- IL1A (interleukin 1 alpha)
- CD44 (CD44 molecule (IN blood group))
- EDN1 (endothelin 1)
- SCD (stearoyl-CoA desaturase)
- CCL2 (C-C motif chemokine ligand 2)
- PLAU (plasminogen activator, urokinase)
- CXCL8 (C-X-C motif chemokine ligand 8)
- NR4A1 (nuclear receptor subfamily 4 group A member 1)
- EGFR (epidermal growth factor receptor)
- NOS3 (nitric oxide synthase 3)
- IGFBP3 (insulin like growth factor binding protein 3)
- TNFRSF1A (TNF receptor superfamily member 1A)
- MMP1 (matrix metallopeptidase 1)
- RND3 (Rho family GTPase 3)
- CLU (clusterin)
- FGF2 (fibroblast growth factor 2)
- CAT (catalase)
- CCR5 (C-C motif chemokine receptor 5)
- TNFSF10 (TNF superfamily member 10)
- CDH1 (cadherin 1)
- HSPA1A (heat shock protein family A (Hsp70) member 1A)
- MME (membrane metalloendopeptidase)
- PLCG1 (phospholipase C gamma 1)
- GPNMB (glycoprotein nmb)
- CCL3 (C-C motif chemokine ligand 3)
- LTF (lactotransferrin)
- MMP9 (matrix metallopeptidase 9)
- DNAJA1 (DnaJ heat shock protein family (Hsp40) member A1)
- IL12B (interleukin 12B)
- CSF2 (colony stimulating factor 2)
- TGFB1 (transforming growth factor beta 1)
- BDNF (brain derived neurotrophic factor)
- KLF4 (KLF transcription factor 4)
- CCL5 (C-C motif chemokine ligand 5)
- IL1B (interleukin 1 beta)
- EIF2AK3 (eukaryotic translation initiation factor 2 alpha kinase 3)
- EPHA3 (EPH receptor A3)
- SYT4 (synaptotagmin 4)
- LEP (leptin)
- MBP (myelin basic protein)
- JUN (Jun proto-oncogene, AP-1 transcription factor subunit)
- MMP14 (matrix metallopeptidase 14)
- SPP1 (secreted phosphoprotein 1)
- CKMT2 (creatine kinase, mitochondrial 2)
- TIMP1 (TIMP metallopeptidase inhibitor 1)
- ADCY8 (adenylate cyclase 8)
- CCND1 (cyclin D1)
- MAPK3 (mitogen-activated protein kinase 3)
- SOD2 (superoxide dismutase 2)

Link: http://ctdbase.org/detail.go?type=disease&acc=MESH:D013398
